ciliary body morphogenesis
Canis lupus familiaris, Gene Ontology annotations

The process in which the ciliary body generated and organized. The ciliary body is the circumferential tissue inside the eye composed of the ciliary muscle and ciliary processes.

Identifier: GO:0061073
Parent terms: is a anatomical structure morphogenesis; part of camera-type eye morphogenesis
Aspect: biological process
Evidence codes: IEA electronic annotation

Genes annotated directly (1):
- FOXE3 (forkhead box E3): involved in, IEA
